Porcine coronavirus HKU15: curated Gene Ontology annotations
Source: UniProt-GOA
Evidence codes: IPI physical interaction

identical protein binding (molecular function, GO:0042802)
- orf1ab (ORF1ab polyprotein): enables, IPI with UniProtKB:X2G6C4 PMID:29925659
